Organism: Mus musculus
Source: MSigDB 2026.2.Mm, Mammalian Phenotype Ontology

Members (8):
- Cybb (cytochrome b-245, beta polypeptide)
- Gpr4 (G protein-coupled receptor 4)
- Phex (phosphate regulating endopeptidase homolog, X-linked)
- Slc12a1 (solute carrier family 12, member 1)
- Slc16a10 (solute carrier family 16 (monocarboxylic acid transporters), member 10)
- Slc5a2 (solute carrier family 5 (sodium/glucose cotransporter), member 2)
- Stub1 (STIP1 homology and U-Box containing protein 1)
- Umod (uromodulin)

Gene set: MP_INCREASED_URINE_CREATININE_LEVEL
an increased amount of creatinine in the urine compared to the normal state
Exact source: MP:0011470
